Organism: Mus musculus (genes given as human orthologs)
Source: Harmonizome dataset MPO Gene-Phenotype Associations
Set type: phenotype
Association: gene-phenotype associations from phenotyping studies of knockout mice
Measurement: association by various assays depending on phenotype

Genes (7):
MTA2, IL10, RNF128, CD44, IL10RA, ITGAL, NOD2

Gene set: increased circulating interleukin-2 level
increase in the amount in the blood of a soluble substance elaborated by antigen- or mitogen-stimulated T-cells which induces DNA synthesis in naive lymphocytes (Mammalian Phenotype Ontology, MP_0008599)
Link: http://www.informatics.jax.org/searches/Phat.cgi?id=MP:0008599
